Disease: platelet-type bleeding disorder 16
Species: Mus musculus
Database: Alliance of Genome Resources disease annotations
Description: A blood platelet disease characterized by autosomal dominant inheritance with macrothrombocytopenia, platelet anisocytosis, prolonged bleeding time but only mildly increased bleeding tendency that has material basis in heterozygous mutation in the ITGA2B gene on chromosome 17q21.31 or the ITGB3 gene on chromosome 17q21.32.
Identifier: DOID:0060691
Synonyms: autosomal dominant Glanzmann thrombasthenia; autosomal dominant thrombasthenia of Glanzmann and Naegeli; BDPLT16; Glanzmann thrombasthenia-like with macrothromocytopenia 1
Parent terms: is a autosomal dominant disease; is a blood platelet disease
Evidence codes: IEA electronic annotation; TAS traceable author statement

Associated genes (2):
- Itga2b (integrin alpha 2b): implicated, TAS (Itga2b<tm1Tlr>) PMID:10942384 | implicated via orthology, IEA based on ITGA2B (Hsa)
- Itgb3 (integrin beta 3): implicated, TAS (Itgb3<tm1Hyn>) PMID:9916135 | implicated via orthology, IEA based on ITGB3 (Hsa)
